microRNA set: P00043 Muscarinic acetylcholine receptor 2 and 4 signaling pathway
Species: Homo sapiens
Database: miEAA, miRWalk Pathways mature

microRNAs (70):
- hsa-miR-30b-5p
- hsa-miR-24-3p
- hsa-miR-22-3p
- hsa-miR-425-5p
- hsa-miR-505-3p
- hsa-miR-16-5p
- hsa-miR-106a-5p
- hsa-miR-324-3p
- hsa-miR-375-3p
- hsa-miR-30d-5p
- hsa-miR-589-3p
- hsa-miR-365a-3p
- hsa-miR-935
- hsa-miR-423-5p
- hsa-miR-192-5p
- hsa-miR-331-3p
- hsa-miR-148b-3p
- hsa-miR-27a-3p
- hsa-miR-98-5p
- hsa-miR-1260b
- hsa-miR-93-5p
- hsa-miR-26b-5p
- hsa-miR-30a-5p
- hsa-miR-130b-3p
- hsa-let-7e-5p
- hsa-miR-124-3p
- hsa-miR-196a-5p
- hsa-miR-23a-3p
- hsa-miR-590-3p
- hsa-miR-103a-3p
- hsa-miR-17-5p
- hsa-miR-29c-3p
- hsa-miR-1-3p
- hsa-miR-455-3p
- hsa-miR-197-3p
- hsa-miR-193b-3p
- hsa-miR-21-5p
- hsa-miR-373-3p
- hsa-miR-181a-5p
- hsa-miR-27b-3p
- hsa-miR-484
- hsa-miR-92b-3p
- hsa-miR-100-5p
- hsa-miR-132-3p
- hsa-miR-34a-5p
- hsa-miR-3200-3p
- hsa-miR-96-5p
- hsa-miR-128-3p
- hsa-miR-92a-3p
- hsa-miR-30e-5p
- hsa-miR-769-3p
- hsa-miR-330-5p
- hsa-miR-19b-3p
- hsa-let-7b-5p
- hsa-miR-877-3p
- hsa-miR-335-5p
- hsa-miR-324-5p
- hsa-miR-148a-3p
- hsa-miR-155-5p
- hsa-miR-9-5p
- hsa-miR-7-5p
- hsa-miR-1296-5p
- hsa-miR-186-5p
- hsa-miR-196b-5p
- hsa-miR-25-3p
- hsa-miR-320a-3p
- hsa-miR-744-5p
- hsa-miR-204-5p
- hsa-miR-215-5p
- hsa-miR-101-3p
